Bos grunniens: curated Gene Ontology annotations
Source: UniProt-GOA
Evidence codes: ISS sequence or structural similarity

Golgi apparatus (cellular component, GO:0005794)
- D3Y646 (Kappa-casein): located in, ISS

Golgi lumen (cellular component, GO:0005796)
- D3Y646: located in, ISS

actin cytoskeleton (cellular component, GO:0015629)
- ACTB (Actin, cytoplasmic 1): located in, ISS

actin filament (cellular component, GO:0005884)
- E6Y8P5 (Allograft inflammatory factor 1): colocalizes with, ISS

centrosome (cellular component, GO:0005813)
- HSPA1B (Heat shock 70 kDa protein 1B): located in, ISS

cytoplasm (cellular component, GO:0005737)
- SOD1 (Superoxide dismutase [Cu-Zn]): located in, ISS
- SRY (Sex-determining region Y protein): located in, ISS
- HIF1A (Hypoxia-inducible factor 1-alpha): located in, ISS
- A0A088QFM6 (Histidine kinase/HSP90-like ATPase domain-containing protein): located in, ISS
- E6Y8P5: located in, ISS

cytoplasmic vesicle (cellular component, GO:0031410)
- SOD1: located in, ISS

cytoskeleton (cellular component, GO:0005856)
- ACTB: located in, ISS

cytosol (cellular component, GO:0005829)
- GHR (Growth hormone-binding protein domain-containing protein): located in, ISS
- SOD1: located in, ISS
- HIF1A: located in, ISS
- E6Y8P5: located in, ISS

dendrite cytoplasm (cellular component, GO:0032839)
- SOD1: located in, ISS

dense body (cellular component, GO:0097433)
- ACTB: located in, ISS

extracellular exosome (cellular component, GO:0070062)
- APOE (Apolipoprotein E): located in, ISS

extracellular matrix (cellular component, GO:0031012)
- APOE: located in, ISS

extracellular region (cellular component, GO:0005576)
- IGF2 (Insulin-like growth factor 2): located in, ISS
- CGA (Glycoprotein hormones alpha chain): located in, ISS
- GH1 (Somatotropin): located in, ISS
- APOE: located in, ISS
- D3Y646: located in, ISS
- A1Z074 (Somatotropin): located in, ISS
- IGF1 (Insulin-like growth factor 1): located in, ISS

extracellular vesicle (cellular component, GO:1903561)
- APOE: located in, ISS

focal adhesion (cellular component, GO:0005925)
- ACTB: located in, ISS

follicle-stimulating hormone complex (cellular component, GO:0016914)
- CGA: part of, ISS

high-density lipoprotein particle (cellular component, GO:0034364)
- APOE: part of, ISS

inclusion body (cellular component, GO:0016234)
- MT3 (Metallothionein-3): located in, ISS

intermediate-density lipoprotein particle (cellular component, GO:0034363)
- APOE: part of, ISS

lamellipodium (cellular component, GO:0030027)
- E6Y8P5: located in, ISS

low-density lipoprotein particle (cellular component, GO:0034362)
- APOE: part of, ISS

membrane (cellular component, GO:0016020)
- GHR: located in, ISS

mitochondrial inner membrane (cellular component, GO:0005743)
- MT-CO3 (Cytochrome c oxidase subunit 3): located in, ISS
- MT-ND3 (NADH-ubiquinone oxidoreductase chain 3): located in, ISS
- MT-ND4 (NADH-ubiquinone oxidoreductase chain 4): located in, ISS
- MT-CO1 (Cytochrome c oxidase subunit 1): located in, ISS
- MT-ND1 (NADH-ubiquinone oxidoreductase chain 1): located in, ISS
- MT-ND2 (NADH-ubiquinone oxidoreductase chain 2): located in, ISS
- MT-ND6 (NADH-ubiquinone oxidoreductase chain 6): located in, ISS
- MT-ND4L (NADH-ubiquinone oxidoreductase chain 4L): located in, ISS
- MT-CYB (Cytochrome b): located in, ISS
- MT-CO2 (Cytochrome c oxidase subunit 2): located in, ISS

mitochondrion (cellular component, GO:0005739)
- SOD1: located in, ISS

multivesicular body, internal vesicle (cellular component, GO:0097487)
- APOE: located in, ISS

neuronal cell body (cellular component, GO:0043025)
- SOD1: located in, ISS

nuclear speck (cellular component, GO:0016607)
- SRY: located in, ISS
- HIF1A: located in, ISS

nucleus (cellular component, GO:0005634)
- SOD1: located in, ISS
- SRY: located in, ISS
- ACTB: located in, ISS
- HIF1A: located in, ISS
- A0A088QFM6: located in, ISS
- MT3: located in, ISS
- E6Y8P5: located in, ISS

perinuclear region of cytoplasm (cellular component, GO:0048471)
- MT3: located in, ISS

phagocytic cup (cellular component, GO:0001891)
- E6Y8P5: located in, ISS

plasma membrane (cellular component, GO:0005886)
- SOD1: colocalizes with, ISS
- ACTB: located in, ISS

protein-containing complex (cellular component, GO:0032991)
- SOD1: part of, ISS
- ACTB: part of, ISS

proton-transporting ATP synthase complex (cellular component, GO:0045259)
- MT-ATP6 (ATP synthase F(0) complex subunit a): part of, ISS
- MT-ATP8 (ATP synthase F(0) complex subunit 8): part of, ISS

respiratory chain complex I (cellular component, GO:0045271)
- MT-ND4L: part of, ISS

respiratory chain complex IV (cellular component, GO:0045277)
- MT-CO3: part of, ISS
- MT-CO1: part of, ISS
- MT-CO2: part of, ISS

ruffle membrane (cellular component, GO:0032587)
- E6Y8P5: colocalizes with, ISS

sarcoplasm (cellular component, GO:0016528)
- MB (Myoglobin): located in, ISS

synaptic vesicle (cellular component, GO:0008021)
- MT3: located in, ISS

very-low-density lipoprotein particle (cellular component, GO:0034361)
- APOE: part of, ISS

ATP hydrolysis activity (molecular function, GO:0016887)
- ACTB: enables, ISS

DNA-binding transcription factor activity (molecular function, GO:0003700)
- HIF1A: enables, ISS

L-lactate dehydrogenase (NAD+) activity (molecular function, GO:0004459)
- LDHA (L-lactate dehydrogenase A chain): enables, ISS

NADH dehydrogenase (ubiquinone) activity (molecular function, GO:0008137)
- MT-ND3: enables, ISS
- MT-ND4: enables, ISS
- MT-ND1: enables, ISS
- MT-ND2: enables, ISS
- MT-ND6: enables, ISS
- MT-ND4L: enables, ISS

actin filament binding (molecular function, GO:0051015)
- E6Y8P5: enables, ISS

cadmium ion binding (molecular function, GO:0046870)
- MT3: enables, ISS

copper ion binding (molecular function, GO:0005507)
- SOD1: enables, ISS
- MT3: enables, ISS

cytochrome-c oxidase activity (molecular function, GO:0004129)
- MT-CO3: enables, ISS
- MT-CO1: enables, ISS; contributes to, ISS
- MT-CO2: enables, ISS; contributes to, ISS

erythropoietin receptor binding (molecular function, GO:0005128)
- EPO (Erythropoietin): enables, ISS

follicle-stimulating hormone activity (molecular function, GO:0016913)
- CGA: enables, ISS

heparan sulfate proteoglycan binding (molecular function, GO:0043395)
- APOE: enables, ISS

heparin binding (molecular function, GO:0008201)
- APOE: enables, ISS

identical protein binding (molecular function, GO:0042802)
- APOE: enables, ISS

lipoprotein lipase activity (molecular function, GO:0004465)
- E1ACW2 (Lipoprotein lipase): enables, ISS

low-density lipoprotein particle receptor binding (molecular function, GO:0050750)
- APOE: enables, ISS

nitrite reductase activity (molecular function, GO:0098809)
- MB: enables, ISS

oxygen carrier activity (molecular function, GO:0005344)
- MB: enables, ISS

peroxidase activity (molecular function, GO:0004601)
- MB: enables, ISS

protein heterodimerization activity (molecular function, GO:0046982)
- HIF1A: enables, ISS

protein kinase activator activity (molecular function, GO:0030295)
- MT3: enables, ISS

protein phosphatase 2B binding (molecular function, GO:0030346)
- SOD1: enables, ISS

protein-folding chaperone binding (molecular function, GO:0051087)
- SOD1: enables, ISS

proton channel activity (molecular function, GO:0015252)
- MT-ATP6: enables, ISS

sequence-specific DNA binding (molecular function, GO:0043565)
- HIF1A: enables, ISS

superoxide dismutase activity (molecular function, GO:0004784)
- SOD1: enables, ISS

transcription coactivator binding (molecular function, GO:0001223)
- HIF1A: enables, ISS

zinc ion binding (molecular function, GO:0008270)
- SOD1: enables, ISS
- MT3: enables, ISS

zymogen binding (molecular function, GO:0035375)
- D3Y646: enables, ISS

G protein-coupled receptor signaling pathway (biological process, GO:0007186)
- CGA: involved in, ISS

Rac protein signal transduction (biological process, GO:0016601)
- E6Y8P5: involved in, ISS

actin filament bundle assembly (biological process, GO:0051017)
- E6Y8P5: involved in, ISS

actin filament polymerization (biological process, GO:0030041)
- E6Y8P5: involved in, ISS

activation of protein kinase B activity (biological process, GO:0032148)
- MT3: involved in, ISS

auditory receptor cell stereocilium organization (biological process, GO:0060088)
- SOD1: involved in, ISS

axonal transport of mitochondrion (biological process, GO:0019896)
- HIF1A: involved in, ISS

cell population proliferation (biological process, GO:0008283)
- IGF1: involved in, ISS

cellular detoxification (biological process, GO:1990748)
- MT3: involved in, ISS

cellular response to hypoxia (biological process, GO:0071456)
- HIF1A: involved in, ISS

cellular response to reactive oxygen species (biological process, GO:0034614)
- MT3: involved in, ISS

cellular response to type II interferon (biological process, GO:0071346)
- E6Y8P5: involved in, ISS

cholesterol efflux (biological process, GO:0033344)
- APOE: involved in, ISS

chylomicron remnant clearance (biological process, GO:0034382)
- APOE: involved in, ISS

embryo implantation (biological process, GO:0007566)
- SOD1: involved in, ISS

erythrocyte differentiation (biological process, GO:0030218)
- EPO: involved in, ISS

erythropoietin-mediated signaling pathway (biological process, GO:0038162)
- EPO: involved in, ISS

glutathione metabolic process (biological process, GO:0006749)
- SOD1: involved in, ISS

heart contraction (biological process, GO:0060047)
- SOD1: involved in, ISS

high-density lipoprotein particle assembly (biological process, GO:0034380)
- APOE: involved in, ISS

hydrogen peroxide biosynthetic process (biological process, GO:0050665)
- SOD1: involved in, ISS

inflammatory response (biological process, GO:0006954)
- E6Y8P5: involved in, ISS

insulin secretion (biological process, GO:0030073)
- GH1: involved in, ISS
- A1Z074: involved in, ISS

intermediate-density lipoprotein particle clearance (biological process, GO:0071831)
- APOE: involved in, ISS

intracellular glucose homeostasis (biological process, GO:0001678)
- HIF1A: involved in, ISS

intracellular iron ion homeostasis (biological process, GO:0006879)
- SOD1: involved in, ISS

intracellular zinc ion homeostasis (biological process, GO:0006882)
- MT3: involved in, ISS

lipoprotein biosynthetic process (biological process, GO:0042158)
- APOE: involved in, ISS

locomotory behavior (biological process, GO:0007626)
- SOD1: involved in, ISS

melanosome organization (biological process, GO:0032438)
- APOE: involved in, ISS

mitochondrial electron transport, NADH to ubiquinone (biological process, GO:0006120)
- MT-ND3: involved in, ISS
- MT-ND4: involved in, ISS
- MT-ND1: involved in, ISS
- MT-ND2: involved in, ISS
- MT-ND6: involved in, ISS

mitochondrial respiratory chain complex I assembly (biological process, GO:0032981)
- MT-ND4: involved in, ISS
- MT-ND1: involved in, ISS
- MT-ND2: involved in, ISS
- MT-ND6: involved in, ISS

muscle cell cellular homeostasis (biological process, GO:0046716)
- SOD1: involved in, ISS

myeloid cell homeostasis (biological process, GO:0002262)
- SOD1: involved in, ISS

negative regulation of P-type sodium:potassium-exchanging transporter activity (biological process, GO:1903407)
- IGF1: involved in, ISS

negative regulation of amyloid fibril formation (biological process, GO:1905907)
- APOE: involved in, ISS

negative regulation of axon extension (biological process, GO:0030517)
- MT3: involved in, ISS

negative regulation of cell growth (biological process, GO:0030308)
- MT3: involved in, ISS

negative regulation of neuron apoptotic process (biological process, GO:0043524)
- SOD1: involved in, ISS
- MT3: involved in, ISS

negative regulation of oxidoreductase activity (biological process, GO:0051354)
- MT3: involved in, ISS

neurofilament cytoskeleton organization (biological process, GO:0060052)
- SOD1: involved in, ISS

ovarian follicle development (biological process, GO:0001541)
- SOD1: involved in, ISS

peripheral nervous system myelin maintenance (biological process, GO:0032287)
- SOD1: involved in, ISS

phagocytosis, engulfment (biological process, GO:0006911)
- E6Y8P5: involved in, ISS

positive regulation of DNA-templated transcription (biological process, GO:0045893)
- HIF1A: involved in, ISS
- MT3: involved in, ISS

positive regulation of ERK1 and ERK2 cascade (biological process, GO:0070374)
- MT3: involved in, ISS

positive regulation of G1/S transition of mitotic cell cycle (biological process, GO:1900087)
- E6Y8P5: involved in, ISS

positive regulation of MAPK cascade (biological process, GO:0043410)
- SOD1: acts upstream of or within, ISS

positive regulation of P-type sodium:potassium-exchanging transporter activity (biological process, GO:1903408)
- IGF1: involved in, ISS

positive regulation of T cell migration (biological process, GO:2000406)
- E6Y8P5: involved in, ISS

positive regulation of T cell proliferation (biological process, GO:0042102)
- E6Y8P5: involved in, ISS

positive regulation of amyloid-beta clearance (biological process, GO:1900223)
- APOE: involved in, ISS

positive regulation of cytokine production (biological process, GO:0001819)
- SOD1: involved in, ISS

positive regulation of cytokine production involved in inflammatory response (biological process, GO:1900017)
- HIF1A: involved in, ISS

positive regulation of gene expression (biological process, GO:0010628)
- MT3: involved in, ISS

positive regulation of microtubule nucleation (biological process, GO:0090063)
- HSPA1B: involved in, ISS

positive regulation of monocyte chemotaxis (biological process, GO:0090026)
- E6Y8P5: involved in, ISS

positive regulation of protein phosphorylation (biological process, GO:0001934)
- MT3: involved in, ISS

positive regulation of smooth muscle cell chemotaxis (biological process, GO:0071673)
- E6Y8P5: involved in, ISS

positive regulation of smooth muscle cell proliferation (biological process, GO:0048661)
- E6Y8P5: involved in, ISS

positive regulation of steroid biosynthetic process (biological process, GO:0010893)
- CGA: involved in, ISS

positive regulation of transcription by RNA polymerase II (biological process, GO:0045944)
- HIF1A: involved in, ISS

positive regulation of vascular endothelial growth factor production (biological process, GO:0010575)
- HIF1A: involved in, ISS

positive regulation of vascular endothelial growth factor receptor signaling pathway (biological process, GO:0030949)
- MT3: involved in, ISS

protein refolding (biological process, GO:0042026)
- HSPA1B: involved in, ISS

protein stabilization (biological process, GO:0050821)
- MT3: involved in, ISS

proton motive force-driven ATP synthesis (biological process, GO:0015986)
- MT-ATP6: involved in, ISS

proton transmembrane transport (biological process, GO:1902600)
- MT-ATP6: involved in, ISS

reactive oxygen species metabolic process (biological process, GO:0072593)
- SOD1: involved in, ISS

regulation of blood pressure (biological process, GO:0008217)
- SOD1: involved in, ISS

regulation of gene expression (biological process, GO:0010468)
- HIF1A: involved in, ISS

regulation of glycolytic process (biological process, GO:0006110)
- HIF1A: involved in, ISS

regulation of mitochondrial membrane potential (biological process, GO:0051881)
- SOD1: involved in, ISS

regulation of mitotic spindle assembly (biological process, GO:1901673)
- HSPA1B: involved in, ISS

regulation of multicellular organism growth (biological process, GO:0040014)
- SOD1: involved in, ISS

regulation of protein neddylation (biological process, GO:2000434)
- HIF1A: involved in, ISS

regulation of signaling receptor activity (biological process, GO:0010469)
- CGA: involved in, ISS

relaxation of vascular associated smooth muscle (biological process, GO:0060087)
- SOD1: involved in, ISS

removal of superoxide radicals (biological process, GO:0019430)
- SOD1: involved in, ISS
- MB: involved in, ISS
- MT3: involved in, ISS

respiratory chain complex IV assembly (biological process, GO:0008535)
- MT-CO3: involved in, ISS

response to 11-deoxycorticosterone (biological process, GO:1903496)
- D4P2Z5 (Alpha-lactalbumin): involved in, ISS
- D3Y646: involved in, ISS

response to antibiotic (biological process, GO:0046677)
- A0A088QFM6: involved in, ISS

response to axon injury (biological process, GO:0048678)
- SOD1: involved in, ISS

response to cold (biological process, GO:0009409)
- HSPA2 (Heat shock-related 70 kDa protein 2): involved in, ISS
- A0A088Q2J5 (60 kDa heat shock protein, mitochondrial): involved in, ISS
- A0A088QFM6: involved in, ISS

response to dehydroepiandrosterone (biological process, GO:1903494)
- D4P2Z5: involved in, ISS
- D3Y646: involved in, ISS

response to estradiol (biological process, GO:0032355)
- D4P2Z5: involved in, ISS
- D3Y646: involved in, ISS

response to ethanol (biological process, GO:0045471)
- SOD1: involved in, ISS

response to glucose (biological process, GO:0009749)
- E1ACW2: involved in, ISS

response to growth hormone (biological process, GO:0060416)
- IGF1: involved in, ISS

response to heat (biological process, GO:0009408)
- SOD1: involved in, ISS
- HSPA2: involved in, ISS
- A0A088QFM6: involved in, ISS

response to hydrogen peroxide (biological process, GO:0042542)
- SOD1: involved in, ISS

response to hypoxia (biological process, GO:0001666)
- HIF1A: involved in, ISS
- MT3: involved in, ISS

response to insulin (biological process, GO:0032868)
- IGF2: involved in, ISS
- IGF1: involved in, ISS

response to progesterone (biological process, GO:0032570)
- D4P2Z5: involved in, ISS
- D3Y646: involved in, ISS

response to reactive oxygen species (biological process, GO:0000302)
- HIF1A: involved in, ISS

response to superoxide (biological process, GO:0000303)
- SOD1: involved in, ISS

retina homeostasis (biological process, GO:0001895)
- SOD1: involved in, ISS

ruffle assembly (biological process, GO:0097178)
- E6Y8P5: involved in, ISS

sensory perception of sound (biological process, GO:0007605)
- SOD1: involved in, ISS

spermatogenesis (biological process, GO:0007283)
- SOD1: involved in, ISS

superoxide metabolic process (biological process, GO:0006801)
- SOD1: involved in, ISS

transmission of nerve impulse (biological process, GO:0019226)
- SOD1: involved in, ISS

triglyceride-rich lipoprotein particle clearance (biological process, GO:0071830)
- APOE: involved in, ISS

very-low-density lipoprotein particle clearance (biological process, GO:0034447)
- APOE: involved in, ISS

zinc ion transport (biological process, GO:0006829)
- MT3: involved in, ISS
